protein farnesyltransferase complex
Sus scrofa, Gene Ontology annotations

A protein complex that possesses protein farnesyltransferase activity.

Identifier: GO:0005965
Parent terms: is a transferase complex; part of cytoplasm
Aspect: cellular component
Evidence codes: IBA biological aspect of ancestor; IEA electronic annotation

Genes annotated directly (2):
- FNTB (farnesyltransferase, CAAX box, beta): part of, IEA; IBA
- FNTA (farnesyltransferase, CAAX box, subunit alpha): part of, IEA
